# adenylate cyclase-activating G protein-coupled receptor signaling pathway

Organism: Arabidopsis thaliana
Source: Gene Ontology annotations
Aspect: biological process
Evidence codes: IBA biological aspect of ancestor

A G protein-coupled receptor signaling pathway in which the signal is transmitted via the activation of adenylyl cyclase activity which results in an increase in the intracellular concentration of cyclic AMP (cAMP). This pathway is negatively regulated by phosphodiesterase, which cleaves cAMP and terminates the signaling.

Genes annotated directly (2):
- AT2G20050 (protein phosphatase 2C and cyclic nucleotide-binding/kinase domain-containing protein): involved in, IBA
- GCR1 (G-protein-coupled receptor 1): involved in, IBA

Identifier: GO:0007189
Synonyms: adenylate cyclase-activating GPCR signaling pathway; G protein signaling, adenylate cyclase activating pathway; G protein signaling, adenylyl cyclase activating pathway; G protein signalling, adenylate cyclase activating pathway; G protein signalling, adenylyl cyclase activating pathway; G-protein signaling, adenylate cyclase activating pathway
Parent terms: is a adenylate cyclase-modulating G protein-coupled receptor signaling pathway
